Organism: Homo sapiens
Source: Harmonizome dataset GO Biological Process Annotations 2023
Set type: biological process
Association: gene-biological process associations from curated gene annotations
Measurement: association by literature curation

Genes (13):
ACTB, ACTG1, AHI1, CELSR1, FUZ, IFT54, INTU, RAB10, SCRIB, VANGL2, WDPCP, YAP1, ZDHHC7

Set: morphogenesis of a polarized epithelium
The morphogenetic process in which the anatomical structures of a polarized epithelium are generated and organized. A polarized epithelium is an epithelium where the epithelial sheet is oriented with respect to the planar axis. (Gene Ontology, GO_0001738)
Link: http://amigo.geneontology.org/amigo/term/GO_0001738
